Organism: Homo sapiens
Source: Harmonizome dataset PFOCR Pathway Figure Associations 2024
Set type: pathway
Association: protein-pathway associations extracted from figures in published literature
Measurement: association by literature curation

Genes (14):
TLR4, TLR3, CD86, TLR9, TLR6, CXCL1, MAL, MYD88, IL1B, CD40, CD14, TLR2, CXCL2, CD80

Gene set: PMC3131055__F1
Wolbachia-induced responses of specific cell types (Pathway Figure Optical Character Recognition, )
Study: PMC3131055
Link: https://pfocr.wikipathways.org/figures/PMC3131055__F1.html
